microRNA set: integrator complex (GO:0032039)
Species: Mus musculus
Database: miEAA, GO Annotations indirect mature

microRNAs (53):
- mmu-miR-374b-5p
- mmu-miR-292a-5p
- mmu-miR-3110-5p
- mmu-miR-3078-5p
- mmu-miR-30d-5p
- mmu-miR-410-3p
- mmu-miR-466e-3p
- mmu-miR-384-5p
- mmu-miR-511-5p
- mmu-miR-669m-3p
- mmu-miR-30e-5p
- mmu-miR-3474
- mmu-miR-466a-3p
- mmu-miR-467f
- mmu-miR-329-3p
- mmu-miR-466n-3p
- mmu-miR-742-3p
- mmu-miR-377-3p
- mmu-miR-30c-5p
- mmu-miR-466i-3p
- mmu-miR-124-3p
- mmu-miR-3079-5p
- mmu-miR-30a-5p
- mmu-miR-30b-5p
- mmu-miR-369-3p
- mmu-miR-3094-5p
- mmu-miR-362-3p
- mmu-miR-3087-3p
- mmu-miR-511-3p
- mmu-miR-669f-3p
- mmu-miR-297b-3p
- mmu-miR-3065-5p
- mmu-miR-200b-3p
- mmu-miR-344e-3p
- mmu-miR-1198-5p
- mmu-miR-3471
- mmu-miR-344d-3p
- mmu-miR-7b-5p
- mmu-miR-429-3p
- mmu-miR-290a-5p
- mmu-miR-466p-5p
- mmu-miR-1187
- mmu-miR-466e-5p
- mmu-miR-340-5p
- mmu-miR-669n
- mmu-miR-5125
- mmu-miR-451a
- mmu-miR-466d-3p
- mmu-miR-467g
- mmu-miR-466f-3p
- mmu-miR-466a-5p
- mmu-miR-380-3p
- mmu-miR-200c-3p
